Organism: Homo sapiens
Source: Gene Ontology annotations
Aspect: biological process
Evidence codes: IDA direct assay; ISS sequence or structural similarity

Genes annotated directly (3):
- MIR221 (microRNA 221): involved in, IDA PMID:16330772
- MIR222 (microRNA 222): involved in, IDA PMID:16330772
- TSC22D1 (TSC22 domain family member 1): involved in, ISS

GO term: negative regulation of hematopoietic stem cell proliferation
Any process that stops, prevents or reduces the frequency, rate or extent of hematopoietic stem cell proliferation.
Identifier: GO:1902034
Synonyms: down regulation of hematopoietic stem cell proliferation; down regulation of hemopoietic stem cell proliferation; down-regulation of hematopoietic stem cell proliferation; down-regulation of hemopoietic stem cell proliferation; downregulation of hematopoietic stem cell proliferation; downregulation of hemopoietic stem cell proliferation
Parent terms: is a regulation of hematopoietic stem cell proliferation; is a negative regulation of hemopoiesis; is a negative regulation of stem cell proliferation
Regulates: negatively regulates hematopoietic stem cell proliferation
